protein localization to chromatin (GO:0071168)
Danio rerio, FishEnrichr library GO Biological Process GeneRIF Predicted zscore

Set type: genes predicted for the term from their co-expression with genes already linked to it

Genes (96):
- actl6a (actin like 6A)
- ajuba (ajuba LIM protein)
- alcamb (activated leukocyte cell adhesion molecule b)
- apoa4b.1 (apolipoprotein A4 b, tandem duplicate 1)
- arf1 (ARF GTPase 1)
- asah2 (N-acylsphingosine amidohydrolase 2)
- ascl1a (achaete-scute family bHLH transcription factor 1a)
- ascl1b (achaete-scute family bHLH transcription factor 1b)
- cad (carbamoyl-phosphate synthetase 2, aspartate transcarbamylase, and dihydroorotase)
- carm1 (coactivator associated arginine methyltransferase 1)
- cd36 (CD36 molecule (CD36 blood group))
- cdk1 (cyclin dependent kinase 1)
- cdk2 (cyclin dependent kinase 2)
- cdkn1ca (cyclin dependent kinase inhibitor 1Ca)
- cdx4 (caudal type homeobox 4)
- cenpw (centromere protein W)
- cyp2aa9 (cytochrome P450, family 2, subfamily AA, polypeptide 9)
- cyp3a65 (cytochrome P450, family 3, subfamily A, polypeptide 65)
- dbx1b (developing brain homeobox 1b)
- dhfr (dihydrofolate reductase)
- dla (deltaA)
- dld (deltaD)
- dpy30 (dpy-30 histone methyltransferase complex regulatory subunit)
- eif1axb (eukaryotic translation initiation factor 1A X-linked b)
- elavl1a (ELAV like RNA binding protein 1a)
- elocb (elongin C paralog b)
- en2a (engrailed homeobox 2a)
- ewsr1a (EWS RNA binding protein 1a)
- fabp1b.1 (fatty acid binding protein 1b, tandem duplicate 1)
- fabp2 (fatty acid binding protein 2, intestinal)
- fbl (fibrillarin rRNA 2'-O-methyltransferase)
- fzd7a (frizzled class receptor 7a)
- gamt (guanidinoacetate N-methyltransferase)
- gar1 (GAR1 ribonucleoprotein)
- gbx2 (gastrulation brain homeobox 2)
- greb1 (growth regulating estrogen receptor binding 1)
- hdac1 (histone deacetylase 1)
- her2 (hairy-related 2)
- her8a (hairy-related 8a)
- hes3 (hes family bHLH transcription factor 3)
- hes6 (hes family bHLH transcription factor 6)
- hoxd4a (homeobox D4a)
- igf2bp1 (insulin like growth factor 2 mRNA binding protein 1)
- mdka (midkine a)
- meis3 (myeloid ecotropic viral integration site 3)
- meox1 (mesenchyme homeobox 1)
- metap2b (methionyl aminopeptidase 2b)
- mthfd1b (methylenetetrahydrofolate dehydrogenase (NADP+ dependent) 1b)
- myf5 (myogenic factor 5)
- naca (nascent polypeptide associated complex subunit alpha)
- ncaph (non-SMC condensin I complex, subunit H)
- neurog1 (neurogenin 1)
- nkx6-2 (NK6 homeobox 2)
- nog1 (noggin 1)
- nolc1 (nucleolar and coiled-body phosphoprotein 1)
- nom1 (nucleolar protein with MIF4G domain 1)
- nop10 (NOP10 ribonucleoprotein homolog (yeast))
- nucleolin (nucleolin multifunctional protein)
- olig4 (oligodendrocyte transcription factor 4)
- paics (phosphoribosylaminoimidazole carboxylase, phosphoribosylaminoimidazole succinocarboxamide synthetase)
- panx1a (pannexin 1a)
- pcna (proliferating cell nuclear antigen)
- pes1 (pescadillo ribosomal biogenesis factor 1)
- pitx3 (paired-like homeodomain 3)
- pllp (plasmolipin)
- prim1 (DNA primase subunit 1)
- prps1a (phosphoribosyl pyrophosphate synthetase 1A)
- rax (retina and anterior neural fold homeobox)
- rhoab (ras homolog gene family, member Ab)
- rpl22 (ribosomal protein L22)
- rpl36 (ribosomal protein L36)
- rps19 (ribosomal protein S19)
- ruvbl1 (RuvB-like AAA ATPase 1)
- ruvbl2 (RuvB-like AAA ATPase 2)
- sae1 (SUMO1 activating enzyme subunit 1)
- sec13 (SEC13 homolog, nuclear pore and COPII coat complex component)
- sec31a (SEC31 homolog A, COPII coat complex component)
- selenoh (selenoprotein H)
- six3b (SIX homeobox 3b)
- slc34a2a (solute carrier family 34 member 2a)
- smad5 (SMAD family member 5)
- smarca4a (SWI/SNF related BAF chromatin remodeling complex subunit ATPase 4a)
- smo (smoothened, frizzled class receptor)
- snu13b (SNU13 homolog, small nuclear ribonucleoprotein b (U4/U6.U5))
- sox11a (SRY-box transcription factor 11a)
- sp9 (sp9 transcription factor)
- ssrp1a (structure specific recognition protein 1a)
- tfap2a (transcription factor AP-2 alpha)
- tm4sf4 (transmembrane 4 L six family member 4)
- tm4sf5 (transmembrane 4 L six family member 5)
- ube2ib (ubiquitin-conjugating enzyme E2Ib)
- ush1c (Usher syndrome 1C)
- utp25 (UTP25 small subunit processor component)
- vangl2 (VANGL planar cell polarity protein 2)
- yap1 (Yes1 associated transcriptional regulator)
- ybx1 (Y box binding protein 1)
